Organism: Rattus norvegicus
Source: Gene Ontology annotations
Aspect: cellular component
Evidence codes: IBA biological aspect of ancestor; ISO sequence orthology

Genes annotated directly (3):
- Ctps1 (CTP synthase 1): is active in, IBA | located in, ISO
- Ctps2 (CTP synthase 2): is active in, IBA | located in, ISO
- Tnk2 (tyrosine kinase, non-receptor, 2): located in, ISO

GO term: cytoophidium
A filamentous, membrane-less subcellular structure composed primarily of polymerized metabolic enzymes, most notably cytidine triphosphate synthase (CTPS). Cytoophidia are evolutionarily conserved structures found across archaea, bacteria, and eukaryotes.
Identifier: GO:0097268
Parent terms: is a supramolecular fiber
